Gene list: TG(14:1(9Z)/20:3n6/20:2n6)
Species: Homo sapiens
Database: Harmonizome dataset HMDB Metabolites of Enzymes
Link: http://www.hmdb.ca/metabolites/HMDB48148
Set type: metabolite
Association: protein-metabolite associations by manual literature curation
Measurement: association by literature curation

Genes (34):
MOGAT2 CD36 APOA5 LIPA MGLL CEL PLB1 APOA4 APOB MOGAT3 LPL CES1 CPT1B SLC27A1 MOGAT1 LIPC LIPG DGAT1 PNLIPRP1 CPT1A MTTP PNPLA3 CPT2 APOA1 LIPF
PNLIPRP2 P4HB CETP DGAT2 APOE LIPE APOC3 PNLIP PNPLA4
